Phenotype: resistance to chemicals: decreased (galactose)
Species: Saccharomyces cerevisiae S288C
Database: Saccharomyces Genome Database phenotype annotations
Parent terms: is a resistance to chemicals: decreased

Genes whose perturbation gives this phenotype (2):
- GAL10 (bifunctional UDP-glucose 4-epimerase/aldose 1-epimerase): null, classical genetics PMID:18811659
- GAL7 (UDP-glucose:hexose-1-phosphate uridylyltransferase): null, classical genetics PMID:18811659
